microRNA set: RCCD1
Species: Homo sapiens
Database: miEAA, NPInter mature

microRNAs (66):
hsa-miR-106a-3p, hsa-miR-106b-3p, hsa-miR-1255a, hsa-miR-1255b-5p, hsa-miR-1286, hsa-miR-130a-3p, hsa-miR-130b-3p, hsa-miR-149-3p, hsa-miR-17-3p, hsa-miR-200b-3p, hsa-miR-200c-3p, hsa-miR-2052, hsa-miR-20a-3p, hsa-miR-20b-3p, hsa-miR-212-5p, hsa-miR-216b-5p, hsa-miR-296-3p, hsa-miR-300, hsa-miR-301a-3p, hsa-miR-301b-3p, hsa-miR-302a-3p, hsa-miR-302b-3p, hsa-miR-302d-3p, hsa-miR-302e, hsa-miR-3136-5p,
hsa-miR-3166, hsa-miR-3169, hsa-miR-3184-3p, hsa-miR-3184-5p, hsa-miR-3185, hsa-miR-335-3p, hsa-miR-363-3p, hsa-miR-3666, hsa-miR-370-3p, hsa-miR-372-3p, hsa-miR-373-3p, hsa-miR-381-3p, hsa-miR-423-3p, hsa-miR-423-5p, hsa-miR-4295, hsa-miR-454-3p, hsa-miR-455-3p, hsa-miR-485-3p, hsa-miR-498-5p, hsa-miR-519a-3p, hsa-miR-519b-3p, hsa-miR-519c-3p, hsa-miR-519d-3p, hsa-miR-520a-5p, hsa-miR-520b-3p,
hsa-miR-520c-3p, hsa-miR-520d-5p, hsa-miR-520e-3p, hsa-miR-526b-3p, hsa-miR-541-3p, hsa-miR-619-3p, hsa-miR-628-3p, hsa-miR-631, hsa-miR-636, hsa-miR-657, hsa-miR-665, hsa-miR-6884-5p, hsa-miR-6893-3p, hsa-miR-888-3p, hsa-miR-922, hsa-miR-93-3p
